LINC01560
Homo sapiens, miEAA, miRTarBase mature

microRNAs (10):
hsa-miR-4740-3p hsa-miR-4279 hsa-miR-4436b-5p hsa-miR-6727-3p hsa-miR-6747-3p hsa-miR-498-5p hsa-miR-4722-3p hsa-miR-6814-5p hsa-miR-4714-3p hsa-miR-1976
